Organism: Rattus norvegicus
Source: Rat Genome Database disease ontology annotations
Evidence codes: ISO sequence orthology; ISS sequence or structural similarity

Genes annotated directly (2):
- Krt2 (keratin 2): ISO from CTD; ISO from OMIM; ISO from ClinVar PMID:25741868; 1 more
- Krt1 (keratin 1): ISO from ClinVar PMID:16361731

Disease: bullous congenital ichthyosiform erythroderma
An ichthyosis characterized by congenital erythema and widespread skin blistering, blisters develop into gray hyperkeratoses with a lichenified appearance, and that has material basis in heterozygous mutation in the KRT2 gene on chromosome 12q13.
Identifier: DOID:0060877
Synonyms: bullous type ichthyosis; bullous type ichthyosis of Siemens; bullous type of ichthyosis; IBS; ichthyosis bullosa of Siemens; Siemens ichthyosis bullosa
Parent terms: is a autosomal dominant disease; is a ichthyosis; is a Genetic Skin Diseases
